Pericanalicular vesicle
Homo sapiens, Enrichr library Jensen COMPARTMENTS

Set type: proteins located in a subcellular compartment
Resource: http://compartments.jensenlab.org/

Genes (13):
- ABCB11 (ATP binding cassette subfamily B member 11)
- ALB (albumin)
- AQP7 (aquaporin 7)
- AQP9 (aquaporin 9)
- ATP7B (ATPase copper transporting beta)
- ENTPD2 (ectonucleoside triphosphate diphosphohydrolase 2)
- MIP (major intrinsic protein of lens fiber)
- MYSM1 (Myb like, SWIRM and MPN domains 1)
- PIGA (phosphatidylinositol glycan anchor biosynthesis class A)
- PLA2G1B (phospholipase A2 group IB)
- SLC10A1 (solute carrier family 10 member 1)
- TFRC (transferrin receptor)
- TJP1 (tight junction protein 1)
